Organism: Homo sapiens
Source: miEAA, miRTarBase mature

microRNAs (82):
- hsa-miR-30c-2-3p
- hsa-miR-342-5p
- hsa-miR-30b-3p
- hsa-miR-6785-5p
- hsa-miR-149-3p
- hsa-miR-4728-5p
- hsa-miR-92a-2-5p
- hsa-miR-1273h-5p
- hsa-miR-6819-5p
- hsa-miR-421
- hsa-miR-5580-3p
- hsa-miR-6507-5p
- hsa-miR-497-5p
- hsa-miR-103a-3p
- hsa-miR-6788-5p
- hsa-miR-494-3p
- hsa-miR-5583-3p
- hsa-miR-7106-5p
- hsa-miR-450a-5p
- hsa-miR-490-3p
- hsa-miR-4284
- hsa-miR-30b-5p
- hsa-miR-195-5p
- hsa-miR-24-3p
- hsa-miR-887-5p
- hsa-miR-223-3p
- hsa-miR-7977
- hsa-miR-6747-5p
- hsa-miR-3929
- hsa-miR-4514
- hsa-miR-155-5p
- hsa-miR-6871-5p
- hsa-miR-503-5p
- hsa-miR-4478
- hsa-miR-6884-5p
- hsa-miR-4737
- hsa-miR-6780a-5p
- hsa-miR-646
- hsa-miR-30c-1-3p
- hsa-miR-424-5p
- hsa-miR-6883-5p
- hsa-miR-6838-5p
- hsa-miR-4790-3p
- hsa-miR-93-5p
- hsa-miR-6779-5p
- hsa-miR-608
- hsa-miR-4692
- hsa-miR-6812-5p
- hsa-miR-15b-5p
- hsa-miR-3689a-3p
- hsa-miR-4747-5p
- hsa-miR-935
- hsa-miR-890
- hsa-miR-4742-5p
- hsa-miR-186-5p
- hsa-miR-4524a-3p
- hsa-miR-15a-5p
- hsa-miR-7-2-3p
- hsa-miR-3689b-3p
- hsa-miR-4524a-5p
- hsa-miR-665
- hsa-miR-4269
- hsa-miR-7851-3p
- hsa-miR-6742-5p
- hsa-miR-485-5p
- hsa-miR-30a-5p
- hsa-miR-30d-5p
- hsa-miR-7-1-3p
- hsa-miR-16-5p
- hsa-miR-183-5p
- hsa-miR-4524b-5p
- hsa-miR-6737-5p
- hsa-miR-30e-5p
- hsa-miR-3689c
- hsa-miR-30c-5p
- hsa-miR-6715b-5p
- hsa-miR-4664-5p
- hsa-miR-5196-5p
- hsa-miR-129-5p
- hsa-miR-6799-5p
- hsa-miR-4651
- hsa-miR-4697-3p

microRNA set: RIF1
